microRNA set: NONMMUG020137
Species: Mus musculus
Database: miEAA, NPInter mature

microRNAs (20):
mmu-miR-135a-5p, mmu-miR-135b-5p, mmu-miR-144-3p, mmu-miR-151-3p, mmu-miR-183-5p, mmu-miR-199a-5p, mmu-miR-199b-5p, mmu-miR-205-5p, mmu-miR-299a-5p, mmu-miR-299b-3p, mmu-miR-338-3p, mmu-miR-344d-3p, mmu-miR-344e-3p, mmu-miR-410-3p, mmu-miR-499-5p, mmu-miR-542-3p, mmu-miR-6349, mmu-miR-6540-5p, mmu-miR-7220-3p, mmu-miR-876-5p
